# Glial progenitor cell, Brain

Organism: Mus musculus
Source: CellMarker 2.0
Tissue: Brain
Condition: normal

Marker genes (3):
- Vimentin: experiment (PMID 34289357)
- Fabp7 (fatty acid binding protein 7, brain): experiment (PMID 34289357)
- Pax6 (paired box 6): experiment (PMID 34289357)

Papers: Heterogeneity of neurons reprogrammed from spinal cord astrocytes by the proneural factors Ascl1 and Neurogenin2. Cell reports 2021 (PMID 34289357)
